GO0009100 glycoprotein metabolic process
Homo sapiens, miEAA, miRWalk GO mature

microRNAs (5):
- hsa-miR-124-3p
- hsa-miR-30a-5p
- hsa-miR-335-5p
- hsa-miR-375-3p
- hsa-miR-454-3p
